Organism: Mus musculus (genes given as human orthologs)
Source: Harmonizome dataset Allen Brain Atlas Adult Mouse Brain Tissue Gene Expression Profiles
Set type: tissue
Association: gene-tissue associations by differential expression of gene across tissues
Measurement: gene expression by in situ hybridization

High expression (1369):
ZNF513, TINAG, IKZF1, CRADD, TMC4, APOL6, HSCB, CENPP, SEMA4C, CEP164, FIMP1, CCDC110, SLC39A9, SLC12A8, ASPN, MSH6, RFT1, WNT8B, CEP57, SRARP, CTSW, CCDC66, AIFM2, LRRIQ4, CIMAP1A,
CDC5L, THOC5, PEX11B, TMEM114, MRPL22, COL20A1, DTL, ZFP41, SLC27A2, SOD1, SLC12A7, UBE2O, FAM170B, FUT4, BBC3, SPATA3, OTOG, PRDM10, YWHAZ, HSF4, SLC27A4, VEGFB, OPA1, B4GALNT2, KLHL12,
ZNF251, VNN1, DHRS13, GLT1D1, LETMD1, LIPT2, KLHL24, MRPS2, BDP1, CTH, TADA3, SEPHS1, ERCC8, IL21, PRSS56, SH3BP5L, SLC26A1, MARCHF10, HDHD3, OSCP1, GUK1, NEK9, FAM209B, BARX2, MCM3,
COA3, BPNT2, DUT, ERMARD, COPS6, POLR1C, RBBP5, AKNA, SPESP1, PTDSS1, CTBP1, FECH, C1QTNF6, CD80, SCAMP3, WDR81, CYP26B1, SLC25A3, CCDC43, OPTN, BACH2, OR13C8, MBD3L1, YARS1, MGAT2,
MTBP, C1orf174, BIN3, BEAN1, SDHD, DRC10, AHDC1, STARD4, CNDP1, LRRC49, PDPN, CALCB, PHKG2, MYPOP, TMUB2, SPRR1A, TMF1, DDR1, VRTN, VCPIP1, LIN54, PSMD13, SUPT3H, DTX1, CCT8,
ALOX12, UBE2Z, AIF1, ETV3, LRRC34, SPRR3, PLD5, SLC35B4, HES2, PEX11A, HELZ, FAM170A, KCP, TLE6, FANCA, PLEKHM1, SLC16A10, CCER1, HMGA1, IHO1, CDC42BPB, NUCB1, KBTBD3, HACD1, TAF13,
CCDC47, ZC3HAV1L, COPG2, CORIN, TAAR2, SLC35H1, PREP, CLHC1, TMT1A, SLC5A1, CLASP1, FTO, WNT8A, ACTC1, ESS2, SPEN, KAT7, DDT, ZNF628, ACP6, CASP8AP2, GAB1, BORCS8, SLC38A12, DMAC2L,
ZNRD2, PGF, GALNT15, FOXI2, FAM221A, XK, CDK5RAP1, TRIM16, TSHB, PADI2, USP35, STAT1, MLXIP, ZNF786, FZD8, CAPN3, CNIH1, DPP9, ATP5PO, CPN2, LOC100505478, BPIFB1, E2F6, NKIRAS2, PLA2G4D,
RIPPLY3, GLB1, TANGO6, PIH1D1, TGM5, SULT4A1, SFRP2, TPRKB, ETV6, PLBD2, SYT8, MED8, MRPL4, ELF4, EIF5, IRAK1, ATP2C2, TECR, SACK1H, MSH5, TCFL5, ADAMTS20, MR1, ARHGEF17, KANSL2,
MPZL3, GNG11, LRRC8C, SMIM12, LY75, ZNF750, PTPN18, TIE1, TTC34, ADCY3, RND1, SEC23IP, CEP15, KATNBL1, TSLIG1, TCEANC2, ZBTB1, CPTP, ARHGAP44, EIF2S2, NEU1, KPNA1, AGPAT2, MIF, GPRIN2,
ACAD9, ABCB11, ZFTRAF1, ADHFE1, EIF4EBP3, KXD1, NUDT15, CD3E, TGFB3, CYP4A11, TIMM22, DENND5A, AGBL1, ANKRD46, FBXW2, TIPARP, NFATC2IP, ZW10, LSAMP, TFAP2D, SLC4A8, BPIFA3, NDUFAF2, TMEM60, TEX28,
SLCO2A1, TTC39A, MCF2, TMEM160, FJX1, NDUFAF1, RPP40, RUNDC1, GEMIN5, OSGEPL1, TM6SF1, ACTA2, KLC2, BRAT1, DIP2A, NAE1, TPT1, ARMCX5, ZNF3, SLC35B2, SRPRB, TROAP, LRRC15, ABCC2, LAYN,
SLC10A5, TULP4, RCL1, OLFM4, FKTN, CDK5, MAD1L1, PTAFR, CCP110, VSIG1, GOT2, SGO2, SLX4, APAF1, NTF4, WDR31, ATP6AP1, CPT1A, EEF2, CREB3L1, SEH1L, FES, RBBP4, ATP6V0B, UROD,
ATP6V1B2, C10orf71, MC3R, SELENOV, TSSC4, HSPA12B, EDIL3, HGH1, DNAH10, CCKAR, SLCO6A1, MTF2, ATP5F1A, CSTB, PTPRT, TMEM43, PRPF8, JKAMP, HDLBP, FGF13, ITPR3, ABCB8, SLC35A5, IL20RA, GATAD1,
COPS5, ADPRHL1, SNX19, CNIH3, CPAP, SUCLA2, ADM, PLK1, AKTIP, SPATA20, BACE2, RARA, PSMB7, CNGB3, FAM174A, RHBDF1, SRGAP3, FGF19, UBR4, CD46, STIL, TLX3, TRIM25, ATP8B2, ZC2HC1A,
C2CD2, SIN3A, SPMAP2, WDR74, PRSS21, APP, SURF1, P2RX6, OAZ2, ZNF408, ZNF174, SLU7, GJA8, CPB1, MED19, KLHL15, H3C8, CYBC1, FXR1, PAX4, ATRX, EFNA3, HTR2A, TAS2R46, HYPK,
ERAS, NDUFB2, TRPV1, SLC38A1, MAP4K4, PRKD2, SYNC, SAXO1, GPSM3, GORAB, SPATA7, MYB, A4GALT, PREB, MROH6, AKT1S1, RBM19, FRS3, SRP72, RASGRP3, DENND2C, LAMP1, ZNF235, CANT1, CDR2,
OAT, EHF, TRMT2B, KLHL14, DAP3, KLHDC2, ART3, COL2A1, HLX, ZNF502, ABCD4, SLC25A5, NPC1L1, ROMO1, GPR37, ZMAT3, TYW3, ZNF358, GREB1L, CEP89, ATG4C, HAS3, ST8SIA4, DRAP1, AZIN2,
PDE7A, TCF25, PSAPL1, RBM3, PDK3, CDC50B, GNE, SLC18A3, KRT35, SLC10A6, PALB2, CCDC185, GRB14, CAMSAP3, TAF11, HECTD2, WNT10B, LMF1, PRRX2, ATP5F1C, HOXA2, C1GALT1C1, SAMHD1, FMO4, TBX21,
ADCYAP1R1, PSMC3, ACOX2, RYR3, WEE2, AGPAT3, S100A16, BRME1, RIN3, TMEM250, CDA, HECTD1, KCTD5, SNURF, ADD2, PPP2R3C, IGF2R, SIGMAR1, TSGA10, VDR, CRAT, LCMT2, HSPB1, STAT3, RND2,
SEC16B, SPOCK2, IFT46, TMEM50B, GFER, TUBB1, DNMT3A, SOX10, CHM, RAMP2, CNIH2, LGALS1, PPP1R16A, CLEC14A, AKAP11, ZNF280C, RNF151, NME2, PRDM2, APLNR, HS6ST1, NRF1, LTO1, TSC22D4, TRMT11,
KLF7, SLC38A4, PTK7, ZNF665, NEGR1, AIMP1, CYP2U1, ABCC8, MYC, TREX1, TEX55, RNF222, M6PR, ANKRD55, PADI1, RTN2, TBX10, HTATIP2, ZBTB7A, GTPBP10, NAPG, ADTRP, LCP2, IRF9, INSIG1,
SLC25A25, NDRG3, TRMT112, GSN, RER1, SLC25A34, FRMD4B, PRPH2, NIPAL4, BIVM, CHODL, FGGY, ORC3, MBD4, SGK2, FBXO28, SFRP1, UTS2B, PYGO2, POLR3A, CMPK2, UBE2E2, LETM2, PRODH2, G0S2,
MTCL3, AWAT1, PRPSAP2, QKI, S100A4, COQ3, SLC6A9, TAS2R1, NPDC1, PARP1, CLU, PLOD1, ZBTB35, TBC1D9B, JUNB, MTHFD2, RAB11FIP5, CFAP298, ELAC2, ADCY9, MED18, EVX1, SFMBT2, TASL, RAI1,
GUCY1A2, TMED4, OR6S1, OGFOD3, NRBP1, AQP9, PKNOX1, DNMT3B, TMEM139, NFE2L2, PPIA, HMX3, DMBX1, KLHL26, CRYAB, LZIC, PGP, PATL2, PLG, TMEM97, ADCY7, IFT70B, ANKRD61, ANKRD33, STUB1,
ATG5, RAB29, ANLN, F11, CSNK1G2, SLC22A15, CKAP2L, ABCA7, WNT1, SNAP29, BRDT, DNAJA1, UBE3C, EEA1, DOP1B, LGI3, NPVF, WDFY3, RAN, PTGDR2, RTL8C, TAS2R38, CDC50A, METTL26, TRAF5,
MDGA1, NRCAM, GATM, PCDHA12, BDKRB2, TCAF2, CDKN2B, UBA3, OTC, PTPN20, CLCN2, KGD4, FBXO44, PPP2R1B, TNFRSF12A, TTC27, DNAJB7, JUND, RTL8B, CLIC6, PLAAT3, CASKIN2, FASTKD2, SLC23A3, NOC3L,
ST3GAL3, ATP6V1E1, RING1, SNX6, TAMM41, MCM9, HEMK2, SIGLEC9, RUNX1, DMP1, TRIM26, SEC24A, TRAF7, BHMT2, UBA7, ADRM1, CNTN2, DNAJA2, TFEC, FRMPD1, CASP8, SEMA4A, ARPC2, LIG3, UCK1,
WDHD1, KPNB1, C1orf210, ETHE1, GMFB, CATSPER3, VDAC3, ZNF503, PSMA6, CTF1, UGT2A3, HNF4G, FIGNL1, RABEP2, LRP3, COLEC12, RUSF1, MOGAT1, TJP1, DND1, SMTNL2, AANAT, PARPBP, DCAF8, NACC1,
HGS, PAQR4, BTD, MLXIPL, IMP3, SAMD11, ABAT, ABTB2, MOB3B, BEND3, GPER1, TSPAN17, SLC25A31, SFTPC, SDR39U1, ITSN2, ELOVL1, MON1A, MAML3, PHKG1, RIT1, SCNN1G, TLCD3A, RYK, KIRREL2,
MAP4K5, GGA2, NRG3, APC2, CCL17, ASB2, ESYT1, STX11, NALF1, ME3, MTMR3, MEN1, GJB1, PRLHR, C17orf75, MTREX, DNTTIP2, TMEM62, CRISPLD2, HTRA2, RXRG, MOSPD3, SOCS3, PRSS42P, FGF20,
TUBE1, CDCA4, GTF2H4, ROPN1L, ACADM, RHOV, PDGFD, VPS35L, TMED5, SHOC2, TBC1D23, PPIP5K2, ABT1, AGTR2, DPEP3, SAMD10, NFIC, UTP14C, LMO4, C2CD3, DOK1, IFT88, DOK4, RASSF2, CMSS1,
VPS26C, RANBP1, ATG14, AEN, TPD52L2, PABPC5, GNS, RGN, CMTM4, RAB3GAP2, TOP2A, PRKN, PRORP, OR52L1, BRSK1, KRT32, TADA2B, DRAXIN, PSMB6, TMEM192, ECHS1, UBE2G2, DDX1, MMAA, LAX1,
ABI1, ELOC, KCNJ16, MRPL19, SETD5, RAB26, FSD1, RASSF5, MYF5, SPOPL, SUV39H2, RBP2, ANKH, GAS1, FGB, CDC16, CMAS, WASHC1, PPP1R7, JAM2, JUN, ARHGEF10L, MIMS1, MRPS22, FAM216B,
SNF8, LIN9, PLLP, CPM, TJP3, AOX1, TTLL12, ABHD10, MMEL1, TAS2R4, RERE, EPPK1, CEPT1, DISP2, CFAP20, RYR2, YWHAG, BCAN, CEP43, CLDN11, GTF3C4, PNPLA7, TTBK2, PPP1R13B, ZNF579,
NEURL1B, SUMO1, RBFA, TLR5, NDUFA2, PLK3, SUMO3, RAB34, XRN2, CALU, UBXN11, ASB11, TFRC, KHSRP, VIP, C9orf40, MAGEE2, BLVRA, SEC16A, GJC3, MMP7, SLBP, PDE4B, UBFD1, LAMA1,
MRPL32, FBXO27, MSN, LYPD4, SHH, DERL3, FNBP1, SPINT4, PRKAA1, PRELID3A, APOOL, GPATCH11, LSM14B, FBXO42, CCDC15, ABHD11, TMEM260, ENY2, DAZAP2, HOXB6, DLX5, MRPL39, CABP4, RP9, NAALADL1,
HARS2, SLIRP, ATP9B, MYOM2, LHX5, C2orf42, UGP2, SYNJ2BP, MYO9B, FPGS, RPS16, ZNF558, ANK1, ADAMTS10, NODAL, KIF23, KRT17, DHX9, TPST2, PGCKA1, NCDN, FEZ1, H1-8, EEIG1, NCS1,
MTRES1, BTBD1, NDUFB6, PNRC1, GSR, SLC22A13, PHOSPHO1, ENTREP1, ATIC, TRAF3, AURKA, MGME1, KCNIP1, MROH1, SMPD1, SEPTIN4, HDAC3, CEBPG, OLIG2, HLCS, SLC9A8, MORF4L1, AARS1, LSM6, USO1,
SNCG, CCDC120, MRGPRX1, YPEL5, GNG3, NCOA4, MDFIC, TMEM35A, LIN52, WNT2B, KCTD20, NFKBIE, SNTG1, GSPT2, DMWD, ZNF474, KLK6, XCL1, MAP3K6, APBB2, RANBP17, REM1, EFTUD2, DEPDC7, GPX2,
ADSS2, LRRC8A, ZNF865, DEXI, RPS11, NDST2, PLEKHM3, AIRE, WFIKKN1, MRPL10, WNT7B, SNAP91, OR4E2, IQCF5, CER1, PCDHB12, ZNF592, CLYBL, UBA2, PSMD11, SLC13A4, REEP5, MAP3K20, SLC38A2, LMOD3,
IL17RC, TSC22D1, RDX, KCNA2, CCDC90B, KLF1, SEMA3A, ADGRF1, COX4I1, MPZ, CTTNBP2NL, FOLR2, CHMP2A, EPS8L3, SLC39A14, APOA5, RSAD2, OR10C1, NFRKB, NPRL3, MAP7D2, GABARAP, RPL8, TRAPPC1, PNLIPRP1,
GRAMD2B, MKI67, INPP5F, ELMOD2, CEP162, TMEM52B, SYT13, TUBB4A, SPMIP10, ADAM9, RBM38, SRP14, B4GALT6, ADAM18, BCL2L12, IMPG2, MRPS18A, SPACA4, CBY1, RNF20, UFL1, PRUNE2, CIAO1, YWHAH, BOC,
DPYSL4, ZNF687, ERVFRD-1, NMNAT2, CAST, RASEF, HOXA3, MYO1F, DNAH8, VSNL1, KYAT1, RPL13A, HPX, FAM181B, PRKRA, SPIC, LDLR, CEP120, MBP, CXCR2, DYM, RMND5A, ZFP82, C12orf43, C1orf116,
LILRB3, GOLGB1, RAB3IL1, IFT70A, DMAC2, ZNF879, CXCL3, FAIM, UTS2, KCNE3, CTDSPL, PSMC6, CDS2, PRKD1, SFN, AKR1D1, LGALS8, PCDHGB1, SACM1L, DCTD, IDO1, UBAP1, IMPA1, DDX11, TIMM23,
SH3BGRL2, MDK, ALX1, HYLS1, IDUA, TNFRSF11B, MOG, TYW1, BNIPL, PDE8A, BMP2, CENPL, ZNF827, DAXX, BRD8, ADIPOR2, SOAT2, KCNJ14, GALNT1, MAPK10, CD300LG, ARRDC1, NME4, WRAP53, NACA,
ABCC5, KCNC3, ABCC9, HIF1AN, RABL3, HOXC6, KRT4, GSC2, MAB21L2, EEF1D, SLC4A9, STEAP2, PRDX5, MORC3, LMLN, EIF2B4, NCCRP1, ENSA, ODF2L, PBRM1, EPB41L3, NEO1, PKD1L1, DYNLT2B, IL10RA,
UCK2, MTAP, ROS1, NFYB, MEIOC, SLCO3A1, XPNPEP2, TEDC2, MRTFA, PTCRA, IL2RB, SLC9A6, LVRN, RRAGC, STMN3, STXBP1, HOXB13, NUDT16, PIGP, OCM, SLC11A2, MATCAP2, PTPN5, DUS4L, JAK1,
GPX1, REEP1, HUS1, TAT, PIP5KL1, ATP1B4, KLHL25, DESI2, C1QBP, RTL3, BMAL1, ZBTB48, MRC2, TRIM38, UTP15, NDUFC1, JAK3, GATA2, STAG2, UBE2D2, ATAD2B, TTC3, MOK, LRRC10B, ZNF341,
SHISAL2B, BMPR2, TNFRSF13B, MUC5B, TBCE, ATG2B, ZHX1, GDI2, CPEB3, CBR3, TPGS2, ABCF1, LMX1A, LRP2BP, ENO4, RELB, SCRN3, LRRC8E, CADM4, NSUN6, BAZ2B, LYNX1, PHB1, PKIG, AVL9,
C1QTNF3, MAPK13, PCLAF, SEMA5B, FAM168B, IKZF2, GGT6, GPX7, IFT54, GUCA2A, MUM1, TXNIP, DENND3, HDAC2, MPZL2, POU2F3, ATP6V1H, NFIA, HS3ST1, LSP1, RANBP3, BRICD5, PTF1A, IL12RB1, SYCE1,
SLC25A10, MPP1, LAMTOR2, ACSL3, ACTN2, CD1D, PWWP3B, COLEC11, SPACA7, CCDC175, KCNA1, GPHN, GYG1, UQCRHL, ABHD14A, NUDT13, HMGB4, TLN1, YJU2B, SLC8B1, BPNT1, TRAP1, NOL3, SERINC5, NARS1,
NOX1, IQSEC1, SKP2, NME5, NFAM1, MPO, SNX32, HAX1, PCSK1N, INSL5, TLX2, YWHAQ, RWDD3, KIN, HEXA, GREB1, VAMP1, CCDC83, ADAM19, TTC39B, HSPD1, MEP1B, TMEM143, PPFIBP2, KCNA3,
SF3A3, NMRAL1, BBS10, EXTL3, MRFAP1, THUMPD2, SMURF1, TXNDC8, PPARG, LY6D, VSIG10L, CRPPA, SLC2A3, DTNBP1, ARRDC2, ANO10, SINHCAF, FAM76A, SPMAP2L, CELSR2, SPDYA, APLP1, MCPH1, GTPBP8, MRPL46,
CAMKK1, C6orf15, ABCA2, SLCO5A1, COPS3, AKAP12, IL17RB, PELO, MBD3, BEST2, POLR1G, PIEZO1, PLP1, OCLN, IKBKB, MAP3K11, EVI2B, ZSWIM9, PXN

Low expression (251):
SDHAF2, SUZ12, MIF4GD, METTL16, ACAD8, ANKRD42, ASGR2, LRPAP1, SH3RF2, CABP5, METTL25B, MACROH2A1, BMP6, RFC1, TACC3, ZCCHC18, POLK, PSD3, CTU1, FAT4, NPEPPS, RPE, ETF1, SSC5D, SLC35G6,
SYS1, ZDHHC14, EFHB, APOH, MAP3K21, NHLH2, VSIG4, DMRTB1, TBCB, RIMBP2, ANAPC5, FANCD2, TSPYL4, B9D2, EPHA10, ZNF706, BCL7A, TMEM47, CREB3L4, KMT2C, ATAD1, LDB2, SLC26A11, PABPN1, ITM2C,
SPAG7, JAK2, FKBP11, KCNK16, LAMC3, NNAT, POLM, CLTRN, CCNJ, RNASE1, ADIPOQ, BCO1, SNRPA1, TMEM17, GRK6, FYRD1, KRT5, MLF2, CLPTM1, MTA1, LRP1, ARSB, SORCS3, CCDC39, MACO1,
TIMMDC1, TMC8, TNRC18, SPATS2, COPS7A, CYBB, SLC30A2, SMIM24, SPRY2, MGAT4C, BRWD3, SETD3, SMAP1, TRIM44, LYSMD4, ARMCX6, CLBA1, GPR39, MRPL16, POP1, SH2D6, FKBP1A, C3orf70, CHPF2, OR51I1,
SDC3, RAC1, HNRNPDL, TMEM167B, ARFGAP1, PUM2, TYROBP, MED25, DNAJB8, GSK3B, DGKH, SULF2, H2BC17, FZD7, PLEKHA4, EXOSC10, FAM81A, CDK5R2, WDR36, EXT2, AVEN, SEC13, PSMD14, BPIFB4, GNAI2,
CSNK1A1, PTPN13, HMGN1, SH3D19, CD63, CHIT1, CCDC89, PRRT4, C7, KLHL42, OLFML3, NUDT3, RSL1D1, MRI1, DRC1, SPTBN1, CAVIN3, CSRNP3, NXPH3, ZC3H10, LUC7L3, ANXA6, ELK4, MICOS13, SLC46A3,
H4C16, GRM4, CALHM2, MRPS16, CMKLR2, EPB41L2, PDZRN4, BKGD, NFKBIZ, COQ10B, PSMB3, RPL22, SSRP1, RPS26, F3, DNMT1, SNX2, IFFO2, DDX18, ROM1, OCEL1, TAF9B, ZNF280D, CD84, SNRNP200,
CFAP97, CD37, ELP6, USP4, CDK7, MAP3K9, H2AC4, IGFBP5, CPOX, KCTD12, RGS12, SNRNP70, CUL4A, PCDHGA5, SIX3, SMARCD1, RABEPK, SYT17, LNX2, INHA, TCOF1, TM4SF5, EPHA5, SPTLC1, SEC22A,
ZNF436, SMAD3, LCA5, TOGARAM2, MRPL43, EIF4E2, MATN4, PIP5K1C, PIWIL2, KDELR1, SIRPB1, FURIN, RPTOR, MB21D2, GNL2, SLC25A23, PAPOLG, PSORS1C2, PPA2, TAGAP, SRPK2, C1orf54, CHL1, GUCY2F, SIKE1,
TMEM106B, PDX1, CST8, PLPPR1, TSPAN5, SENP6, MINDY2, CROCC, ZMYND11, TRIM17, CLSTN3, C15orf40, PES1, CA13, UBL7, LDHA, CAVIN4, PGPEP1, CXXC1, PRPF6, TENT5A, RPAIN, SFRP5, TAF3, CPS1,
TMEM222

Gene list: intermediate stratum of r10BI
